# myoclonic-atonic epilepsy

Organism: Xenopus tropicalis
Source: Alliance of Genome Resources disease annotations
Evidence codes: IEA electronic annotation

An generalized epilepsy characterized by onset of multiple seizure types in the first few years of life and associated with poor prognosis. Affected individuals have cognitive regression and intellectual disability and that has material basis in heterozygous mutation in the SLC6A1 gene on chromosome 3p25.

Associated genes (11):
- slc25a10 (solute carrier family 25 member 10): implicated via orthology, IEA based on DIC1 (Sce)
- robo3 (roundabout guidance receptor 3): implicated via orthology, IEA based on robo1 (Dme)
- vars1 (valyl-tRNA synthetase 1): implicated via orthology, IEA based on VAS1 (Sce)
- robo2 (roundabout guidance receptor 2): implicated via orthology, IEA based on robo1 (Dme)
- slc6a1 (solute carrier family 6 (neurotransmitter transporter), member 1): implicated via orthology, IEA based on SLC6A1 (Hsa)
- vars2 (valyl-tRNA synthetase 2, mitochondrial): implicated via orthology, IEA based on VAS1 (Sce)
- tbc1d24 (TBC1 domain family member 24): implicated via orthology, IEA based on TBC1D24 (Hsa)
- chd2 (chromodomain helicase DNA binding protein 2): implicated via orthology, IEA based on chd2 (Dre)
- robo1 (roundabout guidance receptor 1): implicated via orthology, IEA based on robo1 (Dme)
- frx1l (FMR1 autosomal homolog 1): marker via orthology, IEA based on Fmr1 (Rno)
- fmr1 (fragile X messenger ribonucleoprotein 1): marker via orthology, IEA based on Fmr1 (Rno)

Identifier: DOID:0060475
Synonyms: childhood onset epileptic encephalopathy; early life seizures; early onset epileptic encephalopathy; EEOC; ELS; EPILEPSY WITH MYOCLONIC ATONIC SEIZURES
Parent terms: is a autosomal dominant disease; is a visual epilepsy; is a Myoclonic Epilepsies; is a Idiopathic Generalized Epilepsy
